Organism: Homo sapiens
Source: Probes & Drugs

Targets (11):
- GRK4 (G protein-coupled receptor kinase 4): biochemical pActivity 7.66
- PTK2 (protein tyrosine kinase 2): biochemical pActivity 6.66
- NTRK1 (neurotrophic receptor tyrosine kinase 1): biochemical pActivity 5.7
- GRK6 (G protein-coupled receptor kinase 6): biochemical pActivity 8.26; cellular pActivity 7.52
- GRK5 (G protein-coupled receptor kinase 5): biochemical pActivity 7.92
- GRK7 (G protein-coupled receptor kinase 7): biochemical pActivity 8.19
- AURKA (aurora kinase A): biochemical pActivity 5.05
- IGF1R (insulin like growth factor 1 receptor): biochemical pActivity 5.04
- GRK1 (G protein-coupled receptor kinase 1): biochemical pActivity 7.28
- CHEK2 (checkpoint kinase 2): biochemical pActivity 6.09
- DAPK3 (death associated protein kinase 3): biochemical pActivity 6.14

Compound: GRK6-IN-1
